Organism: Sus scrofa
Source: Gene Ontology annotations
Aspect: biological process
Evidence codes: IBA biological aspect of ancestor; IEA electronic annotation

Genes annotated directly (3):
- ABCD2 (ATP binding cassette subfamily D member 2): involved in, IBA
- ABCD4 (ATP binding cassette subfamily D member 4): involved in, IBA
- PEX2 (peroxisomal biogenesis factor 2): involved in, IEA; IBA

Genes annotated directly: involved in, IEA (8):
- PEX1 (peroxisomal biogenesis factor 1)
- PEX10 (peroxisomal biogenesis factor 10)
- PEX11A (peroxisomal biogenesis factor 11 alpha)
- PEX11B (peroxisomal biogenesis factor 11 beta)
- PEX19 (peroxisomal biogenesis factor 19)
- PEX3 (peroxisomal biogenesis factor 3)
- PEX6 (peroxisomal biogenesis factor 6)
- PEX7 (peroxisomal biogenesis factor 7)

Genes annotated directly: involved in, IBA; IEA (4):
PEX16, ABCD1, ABCD3, PEX12

Further genes annotated to more specific terms (10):
- PEX26 (peroxisomal biogenesis factor 26)
- FIS1 (fission, mitochondrial 1)
- USP9X (ubiquitin specific peptidase 9 X-linked)
- ACOT8 (acyl-CoA thioesterase 8)
- PEX11G (peroxisomal biogenesis factor 11 gamma)
- LONP2 (lon peptidase 2, peroxisomal)
- FGD4 (FYVE, RhoGEF and PH domain containing 4)
- PEX14 (peroxisomal biogenesis factor 14)
- RAB8B (RAB8B, member RAS oncogene family)
- SEC16B (SEC16 homolog B, endoplasmic reticulum export factor)

GO term: peroxisome organization
A process that is carried out at the cellular level which results in the assembly, arrangement of constituent parts, or disassembly of a peroxisome. A peroxisome is a small, membrane-bounded organelle that uses dioxygen (O2) to oxidize organic molecules.
Identifier: GO:0007031
Synonyms: peroxisome organisation
Parent terms: is a organelle organization
Child terms with annotated genes: peroxisome membrane biogenesis (1); peroxisome fission (8); ER-dependent peroxisome organization (2); protein localization to peroxisome (14)
